GO0006378 mrna polyadenylation
Homo sapiens, miEAA, miRWalk GO mature

microRNAs (71):
hsa-miR-149-5p, hsa-let-7a-5p, hsa-miR-484, hsa-miR-193a-3p, hsa-miR-1229-3p, hsa-miR-708-5p, hsa-miR-1-3p, hsa-miR-520c-3p, hsa-miR-30a-5p, hsa-miR-500a-5p, hsa-miR-877-5p, hsa-miR-20a-5p, hsa-miR-100-5p, hsa-miR-155-5p, hsa-miR-375-3p, hsa-miR-15a-5p, hsa-miR-101-3p, hsa-miR-378a-3p, hsa-let-7c-5p, hsa-miR-24-3p, hsa-miR-106b-5p, hsa-let-7b-5p, hsa-miR-132-3p, hsa-miR-93-5p, hsa-miR-1296-5p,
hsa-miR-215-5p, hsa-miR-423-3p, hsa-miR-222-3p, hsa-miR-744-5p, hsa-miR-192-5p, hsa-miR-124-3p, hsa-miR-532-3p, hsa-miR-98-5p, hsa-miR-125b-5p, hsa-miR-93-3p, hsa-miR-1226-3p, hsa-miR-320a-3p, hsa-miR-10b-5p, hsa-miR-1295a, hsa-miR-324-5p, hsa-miR-342-3p, hsa-miR-16-5p, hsa-miR-23b-3p, hsa-miR-328-3p, hsa-miR-1260b, hsa-miR-18a-3p, hsa-miR-423-5p, hsa-miR-197-3p, hsa-miR-26a-5p, hsa-miR-590-3p,
hsa-miR-181a-5p, hsa-miR-17-5p, hsa-miR-129-2-3p, hsa-miR-193b-3p, hsa-miR-130b-3p, hsa-miR-335-5p, hsa-miR-615-3p, hsa-miR-106a-5p, hsa-miR-1301-3p, hsa-miR-196a-5p, hsa-miR-10a-5p, hsa-miR-130a-3p, hsa-miR-331-3p, hsa-miR-183-5p, hsa-miR-3620-3p, hsa-miR-18a-5p, hsa-let-7d-5p, hsa-miR-26b-5p, hsa-miR-92a-3p, hsa-miR-30c-5p, hsa-miR-503-5p
